Organism: Mus musculus
Source: miEAA, NPInter mature

microRNAs (4):
- mmu-miR-140-3p
- mmu-miR-1934-5p
- mmu-miR-370-3p
- mmu-miR-380-3p

microRNA set: Ippk
